GO Biological Process Annotations 2015
Organism: Homo sapiens
Source: Harmonizome

negative regulation of branch elongation involved in ureteric bud branching by bmp signaling pathway: BMP4
  A series of molecular signals generated as a consequence of any member of the BMP (bone morphogenetic protein) family binding to a cell surface receptor resulting in the reduction of the frequency, rate or extent of branch elongation involved in ureteric bud branching, the growth of a branch of the ureteric bud along its axis. (Gene Ontology, GO_0072097)
response to mitotic cell cycle checkpoint signaling: APAF1
  A process that acts directly to delay or stop progression through the cell cycle in response to signals generated as a result of mitotic cell cycle checkpoint signaling; contributes to a mitotic cell cycle checkpoint. (Gene Ontology, GO_0072414)
insulin receptor signaling pathway via phosphatidylinositol 3-kinase: C2CD5, FER, IGF2, PIK3CA
  The series of molecular signals generated as a consequence of the insulin receptor binding to its physiological ligand, where the signal is passed on via the phosphatidylinositol 3-kinase cascade. (Gene Ontology, GO_0038028)
traversing start control point of mitotic cell cycle: CDC6, CDK10, MDM2, MTBP
  A cell cycle process by which a cell commits to entering S phase via a positive feedback mechanism between the regulation of transcription and G1 CDK activity. (Gene Ontology, GO_0007089)
cell cycle switching, mitotic to meiotic cell cycle: OVOL1
  The process in which a cell switches cell cycle mode from mitotic to meiotic division. (Gene Ontology, GO_0051728)
positive regulation of mitotic cell cycle, embryonic: HES1, PDGFB
  Any process that activates or increases the frequency, rate or extent of progression through the embryonic mitotic cell cycle. (Gene Ontology, GO_0045977)
positive regulation of transcription by galactose: NCOA1
  Any process involving galactose that activates or increases the rate of transcription. (Gene Ontology, GO_0000411)
germline cell cycle switching, mitotic to meiotic cell cycle: OVOL1
  The process in which a germline cell switches cell cycle mode from mitotic to meiotic division. (Gene Ontology, GO_0051729)
chromatin organization involved in regulation of transcription: BAZ2A, SIRT1
  Any cellular process that results in the specification, formation or maintenance of the physical structure of eukaryotic chromatin that modulates the rate, frequency or extent of DNA-dependent transcription. (Gene Ontology, GO_0034401)
inner ear receptor cell fate commitment: JAG2, NOTCH1, RBPJ
  The process in which a cell becomes committed to become an inner ear receptor cell. (Gene Ontology, GO_0060120)
positive regulation of the force of heart contraction by epinephrine-norepinephrine: ADRA1A, ADRA1B
  Any process that increases the force with which the cardiac muscles of the heart pump blood through the circulatory system as a result of the presence of epinephrine or norepinephrine in the bloodstream or released from the nerve endings. (Gene Ontology, GO_0001997)
positive regulation of secretion of lysosomal enzymes: NR1H2
  Any process that increases the rate, frequency or extent of secretion of lysosomal enzymes, the controlled release of lysosomal enzymes by a cell. (Gene Ontology, GO_0090340)
vesicle targeting, trans-golgi to endosome: AP1AR, WIPI1
  The process in which vesicles are directed to specific destination membranes during transport from the trans-Golgi to the endosome. (Gene Ontology, GO_0048203)
negative regulation of meiotic cell cycle phase transition: MOS, OVOL1, STRA8
  Any process that stops, prevents or reduces the frequency, rate or extent of meiotic cell cycle phase transition. (Gene Ontology, GO_1901994)
vesicle targeting, to, from or within golgi: AP1AR, TMED10, WIPI1
  The process in which vesicles are directed to specific destination membranes during transport to, from or within the Golgi apparatus; mediated by the addition of specific coat proteins, including COPI and COPII proteins and clathrin, to the membrane during vesicle formation. (Gene Ontology, GO_0048199)
prostate epithelial cord elongation: ESR1, FGFR2, SHH
  The developmental growth process in which solid chords of prostate epithelium increase in length. (Gene Ontology, GO_0060523)
branch elongation involved in ureteric bud branching: FGF1
  The growth of a branch of the ureteric bud along its axis. (Gene Ontology, GO_0060681)
transcription factor import into nucleus: PIK3R1, SYK
  The directed movement of a transcription factor from the cytoplasm to the nucleus. (Gene Ontology, GO_0042991)
negative regulation of sister chromatid cohesion: ESPL1, WAPL
  Any process that stops, prevents, or reduces the frequency, rate or extent of sister chromatid cohesion. (Gene Ontology, GO_0045875)
regulation of smooth muscle cell chemotaxis: AIF1, LPAR1, SLIT2
  Any process that modulates the frequency, rate, or extent of smooth muscle cell chemotaxis. (Gene Ontology, GO_0071671)
very long-chain fatty-acyl-coa metabolic process: HSD17B4
  The chemical reactions and pathways involving very long-chain fatty-acyl-CoAs, any derivative of coenzyme A in which the sulfhydryl group is in a thioester linkage with a medium-chain fatty-acyl group. A very long-chain fatty acid is a fatty acid which has a chain length greater than C22. (Gene Ontology, GO_0036111)
negative regulation of interferon-gamma-mediated signaling pathway: NR1H2, NR1H3, PPARG, PTPN2
  Any process that decreases the rate, frequency or extent of the series of molecular events generated as a consequence of interferon-gamma binding to a cell surface receptor. (Gene Ontology, GO_0060336)
guanylate kinase-associated protein clustering: SHANK3
  The clustering process in which guanylate kinase-associated proteins (GKAPs) are localized to distinct domains in the cell membrane. GKAP facilitates assembly of the post synaptic density of neurons. (Gene Ontology, GO_0097117)
box h/aca snorna metabolic process: DKC1
  The chemical reactions and pathways involving box H/ACA type small nucleolar RNA. (Gene Ontology, GO_0033979)
toll-like receptor 6 signaling pathway: TLR6
  Any series of molecular signals generated as a consequence of binding to toll-like receptor 6. (Gene Ontology, GO_0034150)
regulation of homophilic cell adhesion: PTPN23, PTPRG, PTPRR
  Any process that modulates the frequency, rate or extent of homophilic cell adhesion. (Gene Ontology, GO_1903385)
negative regulation of myosin-light-chain-phosphatase activity: NCKAP1L
  Any process that stops, prevents, or reduces the frequency, rate or extent of myosin-light-chain-phosphatase activity. (Gene Ontology, GO_0035509)
negative regulation of histone h3-k9 methylation: BRCA1, DNMT1, DNMT3B, KDM1A, KDM3A, PAX5
  Any process that stops, prevents, or reduces the frequency, rate or extent of the covalent addition of a methyl group to the lysine at position 9 of histone H3. (Gene Ontology, GO_0051573)
positive regulation of sarcomere organization: BMP10, EDN1, MYLK3, PROX1
  Any process that increases the rate, frequency or extent myofibril assembly by organization of muscle actomyosin into sarcomeres. The sarcomere is the repeating unit of a myofibril in a muscle cell, composed of an array of overlapping thick and thin filaments between two adjacent Z discs. (Gene Ontology, GO_0060298)
toll-like receptor 1 signaling pathway: TLR1
  Any series of molecular signals generated as a consequence of binding to toll-like receptor 1. (Gene Ontology, GO_0034130)
